Disease: Urethrovaginal fistula
Species: Homo sapiens
Database: DisGeNET, all sources
UMLS: C0269133
Class: Anatomical Abnormality

Score 0.1 to 0.3 (6):
DYNC2I1 WDR35 IFT80 DYNC2H1 DYNC2I2 UBR1
